# Developmental stagnation

Organism: Homo sapiens
Source: DisGeNET, all sources
Class: Finding

Score 0.1 to 0.3 (14):
ACAN GLB1 KIF5A RARS1 SCN1B SCN8A ST3GAL5 ZNHIT3 NUP62 PHGDH QRICH1 ACER3 VPS11 MCOLN1

UMLS: C1848980
